telomerase RNA binding
Dictyostelium discoideum, Gene Ontology annotations

Binding to the telomerase RNA template.

Identifier: GO:0070034
Parent terms: is a RNA binding
Aspect: molecular function
Evidence codes: IBA biological aspect of ancestor

Genes annotated directly (2):
- nola3 (H/ACA RNP complex subunit 3): enables, IBA
- DDB_G0293918 (hypothetical protein): enables, IBA
